resistance to chemicals: decreased (cysteine)
Saccharomyces cerevisiae S288C, Saccharomyces Genome Database phenotype annotations

Parent terms: is a resistance to chemicals: decreased

Genes whose perturbation gives this phenotype (2):
- GTO1 (omega-class glutathione transferase): null, classical genetics PMID:16936141
- TSA1 (thioredoxin peroxidase TSA1): null, classical genetics PMID:16251355
